GO term: sn-glycerol 3-phosphatase activity
Species: Candida albicans SC5314
Database: Gene Ontology annotations
Description: Catalysis of the reaction: H2O + sn-glycerol 3-phosphate = glycerol + phosphate.
Identifier: GO:0043136
Parent terms: is a phosphatase activity
Aspect: molecular function
Evidence codes: ISS sequence or structural similarity

Genes annotated directly (1):
- RHR2 (glycerol-1-phosphatase): enables, ISS PMID:15796987
